PMC9528698-NIHMS1835045-supplement-Supp Table 44 10.Xlsx-Control TTN-Gene TTN
Homo sapiens, Enrichr library Rummagene kinases

Study: PMC9528698
Set type: gene sets mined from supplementary tables of open-access papers
Resource: https://rummagene.com/

Genes (84):
- HMGXB3 (HMG-box containing 3)
- MAPK13 (mitogen-activated protein kinase 13)
- CWC22 (CWC22 spliceosome associated protein)
- TBC1D16 (TBC1 domain family member 16)
- GPRC5C (G protein-coupled receptor class C group 5 member C)
- MCTP2 (multiple C2 and transmembrane domain containing 2)
- LYVE1 (lymphatic vessel endothelial hyaluronan receptor 1)
- AGFG1 (ArfGAP with FG repeats 1)
- DAAM2 (dishevelled associated activator of morphogenesis 2)
- STAB1 (stabilin 1)
- CXCL1 (C-X-C motif chemokine ligand 1)
- S100A8 (S100 calcium binding protein A8)
- GALE (UDP-galactose-4-epimerase)
- TNFRSF11A (TNF receptor superfamily member 11a)
- SLC39A8 (solute carrier family 39 member 8)
- CTSL (cathepsin L)
- FCGBP (Fc gamma binding protein)
- FSIP1 (fibrous sheath interacting protein 1)
- MARCO (macrophage receptor with collagenous structure)
- HS3ST2 (heparan sulfate-glucosamine 3-sulfotransferase 2)
- EXT1 (exostosin glycosyltransferase 1)
- SLC2A14 (solute carrier family 2 member 14)
- AMPH (amphiphysin)
- LIMA1 (LIM domain and actin binding 1)
- LONRF3 (LON peptidase N-terminal domain and ring finger 3)
- CD38 (CD38 molecule)
- PRKCA (protein kinase C alpha)
- ORAI1 (ORAI calcium release-activated calcium modulator 1)
- IL2RA (interleukin 2 receptor subunit alpha)
- F13A1 (coagulation factor XIII A chain)
- MYO7A (myosin VIIA)
- DNAJC5 (DnaJ heat shock protein family (Hsp40) member C5)
- FAM20A (FAM20A golgi associated secretory pathway pseudokinase)
- DOCK4 (dedicator of cytokinesis 4)
- NFXL1 (nuclear transcription factor, X-box binding like 1)
- STAT6 (signal transducer and activator of transcription 6)
- FN1 (fibronectin 1)
- FGF13 (fibroblast growth factor 13)
- ASPH (aspartate beta-hydroxylase)
- SPP1 (secreted phosphoprotein 1)
- PDIA4 (protein disulfide isomerase family A member 4)
- CD300E (CD300e molecule)
- RUBCNL (rubicon like autophagy enhancer)
- OAF (out at first homolog)
- TMEM163 (transmembrane protein 163)
- AQP9 (aquaporin 9)
- CTSB (cathepsin B)
- TPST1 (tyrosylprotein sulfotransferase 1)
- KIFC3 (kinesin family member C3)
- TMEM184B (transmembrane protein 184B)
- THBS1 (thrombospondin 1)
- SLCO5A1 (solute carrier organic anion transporter family member 5A1)
- BATF (basic leucine zipper ATF-like transcription factor)
- CXCL3 (C-X-C motif chemokine ligand 3)
- CTSV (cathepsin V)
- SERPINE1 (serpin family E member 1)
- PPARG (peroxisome proliferator activated receptor gamma)
- SLC16A10 (solute carrier family 16 member 10)
- RGL1 (ral guanine nucleotide dissociation stimulator like 1)
- TOX (thymocyte selection associated high mobility group box)
- CD83 (CD83 molecule)
- IL36R (interleukin 36 receptor)
- GPR137B (G protein-coupled receptor 137B)
- CCDC200 (coiled-coil domain containing 200)
- CCL2 (C-C motif chemokine ligand 2)
- CYP7B1 (cytochrome P450 family 7 subfamily B member 1)
- TIMP1 (TIMP metallopeptidase inhibitor 1)
- PEMT (phosphatidylethanolamine N-methyltransferase)
- SH3RF3 (SH3 domain containing ring finger 3)
- MMP19 (matrix metallopeptidase 19)
- COLEC12 (collectin subfamily member 12)
- ABLIM3 (actin binding LIM protein family member 3)
- HEATR3 (HEAT repeat containing 3)
- EIF4G3 (eukaryotic translation initiation factor 4 gamma 3)
- CDYL2 (chromodomain Y like 2)
- CXCL2 (C-X-C motif chemokine ligand 2)
- P4HA2 (prolyl 4-hydroxylase subunit alpha 2)
- NRP1 (neuropilin 1)
- RNF187 (ring finger protein 187)
- TFRC (transferrin receptor)
- EDNRB (endothelin receptor type B)
- LGMN (legumain)
- FOSL1 (FOS like 1, AP-1 transcription factor subunit)
- SLC2A3 (solute carrier family 2 member 3)
